Organism: Homo sapiens
Source: Harmonizome dataset GeneSigDB Published Gene Signatures
Set type: PubMedID
Association: gene-PubMedID associations by PubMedID of publication reporting gene signature
Measurement: association by data aggregation

Genes (282):
SCAMP1, INPP5A, SAMD4B, HSPA13, RPL14, TMC8, TNNI3K, RPL4, USP36, PHF20, HSP90AA1, RING1, DCUN1D1, DPF2, SCAP, PDAP1, ZNF562, CD53, ZFAND3, PCMTD1, CTSC, IGFBP7, TRIM38, HMGN4, SSU72,
TMEM107, FAU, WDR41, TSPAN31, ENGASE, SIK3, BCL2L11, WIPI2, ENO1, GLIPR1, IER3IP1, ITPKB, GLUD2, ARFGAP2, STRN3, DNAJB14, SP110, FAM120A, IKZF1, NOSIP, RPS17, NXT2, GLUD1, VTA1, MALAT1,
GNAS, PSME4, NBN, FLNA, FCMR, TNKS2, SEPTIN6, ASXL2, FMNL1, SEPTIN2, PPP2R5C, NSD3, TM9SF4, GRIPAP1, RPL13, MRPS10, TMED5, ST3GAL1, OGA, ASB8, RBMS1, THAP6, CERT1, CAMK1D, ZYG11B,
SART1, RASEF, TAF15, NFATC1, MOB1A, AKT2, MASP2, ARID1A, MPZL1, MBNL1, SNORA70, STK4, RPS10, RPS18, RPL38, FOXN2, RNH1, ZNF148, SNORD68, SCP2, PRNP, SLC25A40, ARPC4-TTLL3, RPS3, RPS6KA5,
ZNF875, PDIA3, ZNF398, EIF5B, CITED2, RAB27A, MAP3K2, IFNAR2, ZC3H7A, ABL2, GCLM, ACTR6, TTC33, CELF2, FRMD4B, SNORD22, RPL3, MAN2A1, FNIP1, RPLP2, EIF4G1, EDEM3, B4GALT6, CENATAC, SRSF4,
C2orf68, EEIG1, GARRE1, GLYR1, RBM33, STRN, GBE1, SUZ12, IQGAP1, ZNF638, MTCH1, BICD2, AOC2, CTDSP2, ATP8B1, NBPF20, CCZ1B, PPTC7, PHF1, UBE2W, DNAJC7, IMPACT, TMEM63A, SNRNP200, TRAF7,
INO80D, AZI2, KBTBD6, ERGIC2, MLXIP, TIPRL, LILRA2, EDF1, RBM4, MEX3C, CHST2, SELENOH, IFNGR1, MPRIP, USP42, TAGAP, SMARCC2, RAD50, GPBP1, YEATS4, GNB1, SNORD34, CD44, ZNF274, EPC1,
TMEM268, RSF1, AKT1, NBEAL1, ZNF253, ELF1, ALG13, CCAR2, ARF1, USP1, MOSMO, SRSF6, GART, TOX4, ATF7IP, PDCD4, ZNF641, PTP4A2, CPNE3, HSP90B1, TNKS, ENPP4, PML, ZDHHC5, TRIM56,
ATP11B, SMC3, RAD21, PUM1, NRIP1, RPS4X, CDADC1, TEFM, SCARB2, USP7, SERINC3, NISCH, RPL10A, ZNF493, MDM4, GATD3, ADSS2, GAS7, ABRAXAS2, FOLR1, PITPNC1, KPNA6, TUG1, TMED7, HYPK,
ATG5, PLSCR1, CSNK1A1, HERC2P9, WIPF2, TENT4A, SNX16, MARS1, LIN7C, LRRFIP1, TAPBP, ZER1, FCRL2, RPS15, CBFA2T2, ERAP1, CYB561D1, PTPN22, RPL13A, ZNF791, GFOD3P, ELL, RAB10, ACBD5, LNPK,
TTF1, KLHL6, IL24, FAR1, TPM4, PRPF3, SIN3A, TMOD3, CSTF2T, MR1, TMPO, DGKA, MAGT1, TMX1, FXR1, RIOK3, KLHL9, GSDMD, OFD1, RAD23B, SNORA7A, AGPS, RO60, SATB1, SPI1,
GGA2, TMEM33, NDUFS1, TNFAIP2, WDR33, EFHC1, SAFB

Gene list: 16740760-TableS2b
Study: PMID:16740760
Link: http://genesigdb.org/genesigdb/signaturedetail.jsp?signatureId=16740760-TableS2b
